GOBP_INFLAMMATORY_RESPONSE
Mus musculus, MSigDB 2026.2.Mm, GO biological process

inflammatory response

Exact source: GO:0006954

Members (861):
1700017B05Rik, A2ml1, Abcc1, Abcd1, Abcd2, Abcg2, Abhd12, Abhd17a, Abhd8, Abi3bp, Abr, Ace2, Acer3, Ackr1, Acod1, Acp5, Acvr1, Ada, Adam17, Adam8, Adamdec1, Adamts12, Adcy1, Adcy7, Adcy8,
Adcyap1, Adipoq, Adora1, Adora2a, Adora2b, Adora3, Afap1l2, Ager, Agr2, Agt, Agtr1a, Agtr1b, Agtr2, Ahcy, Ahr, Ahsg, AI182371, Aif1, Aim2, Ak7, Akna, Akt1, Alox15, Alox5, Alox5ap,
Ankrd42, Ano6, Anxa1, Aoah, Aoc3, Ap3b1, Apcs, Apip, Apoa1, Apod, Apoe, App, Appl1, Appl2, Arel1, Armh4, Arnt, Asb3, Ash1l, Ass1, Atat1, Atm, Axl, B4galt1, Bap1,
Bcl6, Bcl6b, Bcr, Bdkrb1, Bdkrb2, Bloc1s6, Blvra, Bmp2, Bmp6, Bmpr1b, Bpgm, Brcc3, Brcc3dc, Brd4, Bst1, Btk, C1qa, C1qtnf12, C1qtnf3, C1qtnf4, C2cd4a, C2cd4b, C3, C4a, C4b,
C5ar1, Calca, Calhm2, Camk2n1, Camp, Card9, Casp1, Casp12, Casp3, Casp4, Casp6, Casp7, Casp8, Casr, Ccdc39, Ccdc92, Ccl1, Ccl11, Ccl12, Ccl19, Ccl2, Ccl21a, Ccl21b, Ccl22, Ccl24,
Ccl25, Ccl26, Ccl27a, Ccl28, Ccl3, Ccl4, Ccl5, Ccl6, Ccl7, Ccl8, Ccl9, Ccn3, Ccn4, Ccr1, Ccr1l1, Ccr2, Ccr3, Ccr4, Ccr5, Ccr6, Ccr7, Ccrl2, Cd200, Cd200l1, Cd200r1,
Cd200r2, Cd200r3, Cd200r4, Cd24a, Cd276, Cd28, Cd2ap, Cd300a, Cd33, Cd36, Cd40lg, Cd44, Cd47, Cd6, Cd68, Cd69, Cd81, Cd83, Cdh5, Cebpa, Cebpb, Cela1, Celf1, Cfh, Chi3l1,
Chia1, Chid1, Chil3, Chil4, Chil5, Chil6, Chrna7, Clcf1, Cldn17, Clec10a, Clec12a, Clec16a, Clec7a, Clock, Clu, Cma1, Cmtm4, Cmtm7, Cnr1, Cntf, Cntnap2, Col6a1, Cp, Cptp, Cr2,
Crh, Crhbp, Crlf2, Crp, Csf1r, Csnk1a1, Csrp3, Cst7, Ctla2a, Ctnnbip1, Ctsc, Ctss, Cuedc2, Cul3, Cx3cl1, Cx3cr1, Cxcl10, Cxcl13, Cxcl15, Cxcl17, Cxcl5, Cxcl9, Cxcr2, Cxcr3, Cxcr6,
Cyba, Cybb, Cyld, Cyp19a1, Cyp26b1, Cysltr1, Cytl1, Dagla, Daglb, Ddt, Ddx3x, Dhx33, Dhx9, Dicer1, Dmd, Dmkn, Dnase1, Dnase1l3, Dpep1, Dpp8, Dpp9, Drosha, Dsg1a, Dsg1b, Dsg1c,
Dsg2, Duoxa1, Duoxa2, Dusp10, Ecm1, Ednrb, Egfr, Eif2ak1, Eif2ak2, Elane, Elf3, Elf4, Elp6, Enpp1, Enpp3, Epg5, Epha2, Ephb2, Ephb6, Ephx2, Epo, Epsti1, Epx, Esr1, Ets1,
Ext1, Extl3, Ezh2, F12, F2, F2r, F3, Fabp1, Fabp4, Fads2, Fam114a1, Fam120a, Fam210b, Fam3c, Fam3d, Fam76b, Fanca, Fancd2, Fbn1, Fbxl2, Fbxw10, Fcer1a, Fcer1g, Fcgr1, Fcgr2b,
Fcgr3, Fcgr4, Fchsd1, Fem1a, Fem1al, Ffar2, Ffar3, Ffar4, Filip1l, Fkrp, Fndc4, Fosl1, Fosl2, Foxf1, Foxp1, Foxp3, Fpr2, Fpr3, Fut7, Fxr1, Gata3, Gba1, Gbp2, Gbp2b, Gbp3,
Gbp5, Ggt1, Ggt5, Ghrl, Ghsr, Git1, Gja1, Gkn2, Gm45837, Gm5849, Gna14, Gnas, Gnat2, Gper1, Gpr141, Gpr17, Gpr31b, Gpr39, Gpr4, Gps2, Gpsm3, Gpx1, Gpx2, Grn, Gsdma,
Gsdma2, Gsdma3, Gsdmc, Gsdmc2, Gsdmc3, Gsdmc4, Gsdmd, Gsdme, Gstcd, Gstp1, Gusb, Gzma, Gzmb, Gzmc, Gzmk, H2bc1, Hamp, Hc, Hdac5, Hdac7, Hdac9, Hgf, Hif1a, Hmga1, Hmgb1,
Hmgb2, Hmox1, Hnrnpa0, Hps1, Hpse, Hrh4, Hspa12a, Hspa4, Hspa8, Htr2a, Hyal1, Hyal2, Hyal3, Icam1, Ido1, Ier3, Ifi207, Ifi35, Ifnb1, Ifng, Ifngr1, Ifngr2, Igf1, Ighe, Ighg1,
Ighg2b, Ighg2c, Ighg3, Igtp, Ikbkb, Il10, Il10ra, Il12b, Il13, Il16, Il17a, Il17b, Il17c, Il17d, Il17f, Il17ra, Il17rb, Il17rc, Il17re, Il18, Il1a, Il1b, Il1f10, Il1r1, Il1r2,
Il1rl1, Il1rl2, Il1rn, Il2, Il20rb, Il22, Il22b, Il22ra1, Il22ra2, Il25, Il2ra, Il31ra, Il33, Il36a, Il36b, Il36g, Il36rn, Il4, Il4ra, Il5ra, Il6, Ins1, Ins2, Irf3, Irgm1,
Irgm2, Isl1, Itgam, Itgav, Itgb1, Itgb2, Itgb6, Itih5, Jak2, Jam3, Jmjd8, Jun, Kars1, Kcnj8, Kcnk13, Kcnk6, Kcnn4, Kdm4d, Kdm6b, Kit, Klk1b1, Kpna6, Kprp, Krt1, Krt16,
Lacc1, Lamp2, Large1, Lat, Lats1, Lats2, Lbp, Lcn10, Lcn2, Ldlr, Lep, Letmd1, Lgals1, Lgals2, Lgals9, Lias, Lilra5, Lilrb4a, Lipa, Loxl3, Lpcat3, Lpl, Lrfn5, Lrp1, Lrrc19,
Lrrc25, Lrrd1, Lrrk2, Lta, Lyn, Macir, Map2k3, Map2k6, Map3k20, Map3k7, Map3k8, Mapk1, Mapk11, Mapk13, Mapk14, Mapk3, Mapk8, Mapk9, Mapkapk2, Marchf5, Mark4, Mas1, Mavs, Mcemp1, Mcph1,
Mdk, Mecom, Mefv, Metrnl, Mfhas1, Mgll, Mir147, Mir155, Mir21a, Mir301, Mir324, Mir7116, Mir7578, Mir883b, Mkrn2, Mmp8, Mptx1, Mptx2, Mtor, Muc19, Mvk, Myd88, Myo5a, Naglu, Naip1,
Naip2, Naip5, Naip6, Nampt, Napepld, Ncf1, Ndfip1, Ndp, Ndufs4, Nek7, Nek9, Nfatc1, Nfe2l1, Nfe2l2, Nfix, Nfkb1, Nfkbia, Nfkbib, Nfkbiz, Ninj1, Nkg7, Nkiras2, Nlrc3, Nlrc4, Nlrp10,
Nlrp12, Nlrp14, Nlrp1a, Nlrp1b, Nlrp3, Nlrp4a, Nlrp4b, Nlrp4c, Nlrp4e, Nlrp4f, Nlrp5, Nlrp6, Nlrp9a, Nlrp9b, Nlrp9c, Nlrx1, Nmi, Nod2, Nos2, Notch1, Notch2, Npff, Npy, Npy1r, Npy5r,
Nr1d1, Nr1d2, Nr1h2, Nr1h3, Nr1h4, Nr1h5, Nr3c1, Nr4a3, Nr5a2, Nrros, Nt5e, Nupr1, Odam, Ogt, Or6a2, Orm1, Orm2, Orm3, Osm, Otulin, P2rx1, P2rx7, Park7, Parp4, Pbk,
Pbxip1, Pdcd10, Pdcd4, Pde5a, Pepd, Per1, Pf4, Pglyrp1, Pglyrp2, Pik3ap1, Pik3cg, Pikfyve, Pja2, Pla2g10, Pla2g2d, Pla2g3, Pla2g5, Pla2g7, Plaa, Plcg2, Plp1, Plscr1, Pmp22, Pnma1, Polb,
Pomc, Pomgnt1, Pomt2, Ppara, Pparg, Ppbp, Ppp1r13l, Ppp2ca, Prcp, Prdx2, Prf1, Prkca, Prkcd, Prkd1, Prmt2, Prnp, Proc, Psen1, Psen2, Psma1, Psma6, Psmb4, Ptafr, Ptgdr, Ptger3,
Ptger4, Ptges, Ptgis, Ptgs2, Ptn, Ptpn2, Ptpn22, Ptpn6, Pxk, Pycard, Rab44, Rabgef1, Rarres2, Rasgrp1, Rb1, Rbpj, Reg3a, Reg3g, Rela, Rhbdd3, Rictor, Ripk1, Rora, Rps19, Rtn4,
S100a7a, S100a8, S100a9, S1pr3, Sbno1, Sbno2, Scgb1a1, Scn11a, Scn9a, Scyl1, Scyl3, Selenos, Selp, Sema7a, Serpinb1a, Serpinb9, Serpine1, Setd4, Setd6, Sharpin, Shpk, Sigirr, Siglece, Siglecg, Siglech,
Sirpa, Sirt2, Sirt6, Slamf1, Slamf8, Slc11a1, Slc18a2, Slc39a8, Slc7a2, Slc9a6, Smad1, Smad3, Smo, Smpd1, Smpdl3b, Snap23, Snca, Snx4, Socs3, Socs5, Sod1, Sod3, Spata2, Sphk1, Spink7,
Spn, Stap1, Stard7, Stat3, Stat5a, Stat5b, Sting1, Stk39, Stmp1, Sucnr1, Syk, Syt11, Tab2, Tac1, Tac4, Tafa3, Tarm1, Tbc1d23, Tbx21, Tbxa2r, Tcirg1, Tff2, Tfrc, Tgfb1, Thbs1,
Ticam1, Timp1, Tlr1, Tlr2, Tlr3, Tlr4, Tlr6, Tlr7, Tlr9, Tmed2, Tmem258, Tmsb4x, Tnc, Tnf, Tnfaip3, Tnfaip6, Tnfaip8l2, Tnfrsf11a, Tnfrsf1a, Tnfrsf1b, Tnfrsf4, Tnfsf11, Tnfsf18, Tnfsf4, Tnip1,
Tpsb2, Tradd, Traf1, Traf2, Traf3ip2, Trem2, Trex1, Trim11, Trim14, Trim21, Trim30a, Trim31, Trim45, Trim65, Trp73, Trpv1, Trpv4, Tslp, Tspan18, Tspan2, Ttbk1, Ttc1, Tusc2, Tyro3, Tyrobp,
Uaca, Ubac2, Ufl1, Ugt1a1, Ulk4, Umod, Unc13d, Usp14, Usp18, Usp50, Vamp8, Vcam1, Vnn1, Vps13a, Vps35, Vps54, Vwf, Wdr83, Wfdc1, Wnk4, Wnt5a, Xbp1, Xcl1, Xpnpep1, Ywhaz,
Zbp1, Zc3h12a, Zdhhc1, Zdhhc12, Zdhhc5, Zdhhc9, Zeb2, Zfp35, Zfp36, Znfx1, Zp3
